Organism: Mus musculus
Source: miEAA, GO Annotations indirect mature

microRNAs (7):
mmu-miR-466q, mmu-miR-3110-3p, mmu-miR-664-3p, mmu-miR-467f, mmu-miR-6974-3p, mmu-miR-669c-3p, mmu-miR-466f-3p

microRNA set: 10-formyltetrahydrofolate catabolic process (GO:0009258)
